Organism: Homo sapiens
Source: Harmonizome dataset GO Biological Process Annotations
Set type: biological process
Association: gene-biological process associations from curated gene annotations
Measurement: association by literature curation

Genes (2171):
BCOR, KRT25, COL15A1, DTX3L, COG3, IFT74, BIN2, ANAPC4, CRTC2, CRYGB, CABP4, FGFR2, ACTB, CNGA4, CHMP2B, CTSS, ANLN, ERCC3, ABI1, HEY2, ATP6V1E2, CKS2, FGG, FHL3, AKAP8,
EHD1, DOC2B, DMPK, C2CD5, H2BC26, EIF3H, FZD4, FBL, LIMS1, IGF1R, GFAP, ITGB1, ELN, CORO2A, APBA1, FLOT1, AP1S2, MAP3K7, GREM1, ATP10D, CRB3, LMNB1, ADGRB1, COL11A2, DICER1,
ELP4, AUNIP, ANGPT4, ITGAX, AIFM2, HOXA13, CTNNA2, CAPZA3, DPEP3, LUM, DMRTC2, H1-10, CCL26, CCL11, BAIAP2L2, HBB, JAGN1, KATNAL2, EXOC3, GLDN, BCL10, LLGL1, CTSL, KRAS, ANAPC15,
CEP97, CORO2B, DSP, ADAM9, H2BC9, DMRT1, ITGB8, ITGB3BP, CNTRL, ANXA1, CROCC, CHCHD10, ATP6V0C, DYNLL2, LAMTOR5, CAB39, CDK5R1, HNRNPAB, DKC1, ARFRP1, KANSL1, CCNB1IP1, H1-7, ARCN1, KCNJ12,
COL1A1, JMY, ADCY1, CLASP1, CSNK1D, ATP8A1, AURKAIP1, H1-4, ALDOC, KLC1, CNOT7, GOLPH3L, DOCK1, ITPR3, BBS2, HPRT1, IGHMBP2, LAMA1, APOM, FGF8, APOC1, ARHGEF10, CCL21, H2BC11, MAP2,
ATP6V1G1, A2M, COL6A6, KCNJ10, KDM5B, KIF20B, KCTD13, ANO3, EREG, BUB1, LTF, H2BC17, DLG5, CEP89, ELFN1, KLF2, DNAAF5, DPYSL2, GCLC, BRMS1L, COL4A3, ATG9B, AGER, CHMP5, DGKD,
GTF2H4, CTR9, JHY, H2AC25, ATP1B1, EED, KIFC1, KCTD4, GDF5, CDC42, ACOT13, DNMT3A, CHMP7, BACC1, CCSER2, BNIP3, ADRA2A, DAP3, KCNS3, IFI6, DNAI1, FOXA1, ITGA9, ANAPC1, ODAD2,
HYAL2, DYNC2H1, JMJD1C, DMC1, KCNIP3, CLRN1, FGD3, ANAPC2, GATB, COL26A1, RAMAC, SGF29, COL17A1, MAEL, FBXW5, CCDC87, HSCB, C2CD4A, HAS2, GAS2L3, CHFR, ATP1B3, BLOC1S5, FLNC, ACTR3,
BRSK1, KCNRG, CYP26C1, KIF4A, BIRC6, CLDN6, FBP1, ATXN7L3, CKAP5, FER, ATM, GOSR1, EIF3G, DAXX, MACIR, ARPC1A, GNL1, KCTD15, CDH11, EIF3B, JAK2, ELANE, C1QTNF2, DNAJB6, CILK1,
BCAS3, COL8A1, GNPAT, APP, CBX3, FUNDC2, LIPC, AP3D1, CDK3, HSF4, INO80C, KAT2A, KCTD7, KANSL2, CD151, GJA10, ATG9A, DIAPH3, CELF1, ATP6V1D, FGFR3, KDM1B, CEBPA, CXCL1, GRK1,
DDR1, COBL, KDM1A, CYLD, CCDC39, CAND1, CHMP6, CHM, ESPL1, DEDD2, ATP8A2, FUZ, CAPNS1, HTRA2, ADAMTS20, CEP68, CLMN, HMGB4, GLI2, FTH1, CNGA2, DRC1, A4GALT, DDX6, GATAD2B,
HYDIN, CASP3, CBX8, INO80B, CRYZ, LIPA, LMOD1, CACNA2D2, EPB41L2, DZIP1, ACTN4, LPL, FBXW8, AP2S1, CCT8, ANXA7, COPB1, CTDNEP1, MAP4K4, ARPC5, EGF, LNX1, ID1, LAMA2, CNTN4,
CXADR, ENAH, CLDN22, CEP76, KCNG1, EYA2, APLP2, CLDN18, ERMN, AKT1S1, LDB3, ERBB2, GATC, FLII, BRPF3, MAP2K1, CPAP, IFT122, DAB2IP, KCND1, ATP5IF1, KIF2C, LOX, FGFRL1, BLOC1S6,
FAF2, COL12A1, ANG, NSG2, ARL8A, DDIT4, FBXO5, COG1, AP1G1, ABLIM1, FGF13, BOP1, KIF15, ATG2A, KRT18, C1QTNF7, CENPO, HSF1, LTBP1, IFT140, CDC16, EYA3, ISL1, DTNBP1, ABI2,
CACNB4, EIF3L, ATXN3, ATP6V1F, FBLN2, ATCAY, CLDN14, LOXL3, EPC1, CAT, BRSK2, CHMP4A, COA1, CCNG1, EPHB3, ODAD1, IDE, KIF2B, WDCP, DNAAF19, CENPF, JTB, ELAC2, APCS, BRAF,
ITGAM, EMD, ANAPC10, KCND3, DDX1, BCR, ARHGEF6, ANO9, CXCR4, ECM2, CLASP2, COL5A3, KDM5D, IFT172, ATG16L1, ALKBH4, HPS3, DNAAF4, CRTC1, GDPD5, ABL2, DSG2, KIF23, EPAS1, AQP11,
GLS, CLDN1, H1-6, EFEMP2, CFAP410, CETN3, CLDN15, ADAMTS2, BLOC1S1, CXCL12, HAS1, ANXA2, ALDH5A1, KDM4D, FGD5, CDC42BPA, DRD2, ASCC3, GOLPH3, DLC1, CLVS1, CITED1, GCC2, DYNLRB1, ATG14,
EPG5, KISS1, FGF10, LPAR1, BNC1, ERN2, ATP8B2, PIMREG, ATXN1L, CUL4B, ARC, HPS6, CAPN1, KIF9, CDCA2, EIF3E, BRD1, BRWD1, FBXW7, DLG2, C1QL2, COPB2, CACNB3, JADE2, DBN1,
DGKH, ADD2, FSCN3, HJURP, KCTD12, LETM1, AP1M2, MAGI1, CCP110, FAT1, ATP6V0B, FGD2, GTF2A2, CLTA, CDCA8, BICDL1, EXOC8, KCNS1, APBB2, LIMA1, GADD45GIP1, HDAC1, KCTD17, APOE, FAS,
HUWE1, DDX23, LEMD3, ABCA4, FIS1, FRK, CIDEC, FOSL1, HAPLN2, ATP9B, EHMT2, AQP2, FCHO2, BMP4, FARP1, GDNF, DEUP1, LIM2, AREG, IMPDH2, EPC2, CENPI, MAEA, ICAM2, CHL1,
DAB1, CRYAB, DMD, DOCK7, KPNB1, KMT2D, CFL1, CAMK2A, HOOK1, CCDC80, JSRP1, DDX20, KCNA4, BASP1, GRB2, FOXF2, FBLN5, MALSU1, EXOC2, CEP55, GSK3B, CEP290, KIF27, HIP1R, FHIP1B,
EYA1, HGS, MAP1A, GPR65, FBLIM1, ARID4A, ING2, CSNK2B, FTCD, HSPA8, COX10, EIF2D, COL7A1, MAGI2, RIOX1, COPRS, ARHGAP4, GAS2, HIRIP3, BID, MAP6, AIF1, ABLIM3, CPEB1, AGTR1,
CDH9, DYNLL1, ENY2, LARP4, KDM6B, KCTD6, BIRC7, BBOF1, BMP2, KLKB1, JMJD6, IL2RB, APOC3, CLDN19, DTHD1, CLIP1, KDM4A, ELP6, FCER1G, L3MBTL2, BCL11B, CDAN1, FNTA, BPTF, COL6A1,
CPT1A, KRT9, CNN1, ATG3, GSN, GMNN, AZIN2, AP1B1, KPNA3, CENPM, CEP350, BRK1, ARF4, HAUS3, KCTD1, DSTN, JAM2, CD34, ATP6V1A, KRT6C, IFIT2, KANSL3, EPHA8, GABARAPL2, LRRK2,
CDH8, CCNK, HMGB1, ADSL, GNPTAB, LIG1, ITGB6, BIRC5, DYNC1I2, ABCD1, ATF1, EIF3I, ADRM1, CORO6, KDM3B, E2F4, ACVRL1, GALR2, KATNA1, ITPKA, ACAT1, ATP8B4, FCGR1A, H2BC3, HDAC10,
MTRFR, LMOD3, ADD1, DDX3X, ELP5, ATP11A, COX14, APEX1, CUL3, KDM4E, GJC1, CDH6, ARPC2, DOT1L, ADIPOQ, ITGB5, FECH, CYTH2, HMGCL, BBS1, KCNB1, KCNF1, FIG4, DCXR, CETN1,
CCDC28B, C1QTNF3, HMG20B, IFT46, HPS1, ARFGEF2, COL2A1, CALHM1, BTG2, CASP8, KLF7, ATP11B, EIF6, EPHA2, CLN3, LCAT, ITGB2, KCNA7, MAD1L1, MAN2A1, ITGA5, CDC25B, ATAD1, GCLM, HEYL,
HASPIN, IFT20, IFT80, CCT3, MACROH2A2, ATP2B2, KCTD3, CEP152, BCL2L1, DCDC2, DECR1, ACTR3B, C1QBP, F2RL3, EPHB2, COL5A2, LIN7B, ALKBH1, AEBP2, ARHGEF11, CLDN9, ITGAL, IBSP, KIF3A, ATPAF2,
AP3B1, COL11A1, CYFIP1, COL3A1, KRT3, CSNK1A1L, CDC42BPG, APBB1, INF2, ENSA, BCS1L, B9D2, ABR, LUC7L, KCTD18, CDK2, KCNA6, MACF1, BIRC3, FBF1, BLOC1S2, ARID4B, BMP7, CHTF18, BTBD3,
JARID2, HRH2, HRNR, CDC42BPB, CADM1, EHD2, COL20A1, DNAI2, LTBP3, LAMTOR4, GTPBP10, KAT2B, DOC2A, DEK, HMOX1, HHEX, CRNKL1, IPO4, EIF3J, BOD1, AGTPBP1, ATP6V0D2, AGO2, GPM6B, GRB7,
GP1BA, ELF3, COG2, DYNC1LI2, ADAR, HDAC2, CGN, KLHL10, ODAD3, KY, CNMD, HAPLN1, BAX, CDYL, FIGN, COPZ1, CENPU, DNAJC2, FBLN1, ASXL1, EPS15, GFM2, EXOC4, BHLHA15, KRT20,
INCENP, JUP, BRD8, HMG20A, CCDC88C, HERC1, GFPT1, POPDC1, AQP1, GPAA1, ARID2, CACNB1, DPAGT1, COPA, DPT, KNL1, EPHA1, ERAL1, AKT1, HORMAD2, ADGRV1, CEP57L1, KCNQ5, INSRR, CCL7,
CHD1, CDH10, EXOC7, ALS2, KLHL12, MAP4, LIN7A, ITGA7, H2BC18, DDX4, ATG13, CELSR3, KCNB2, MACROH2A1, KIAA0586, IFT52, H2AB1, ATP6V1C1, FBXO45, ESRRB, CAV1, FHOD3, KDM3A, CC2D2A, FZR1,
DUSP13B, AVIL, LUC7L2, DNAAF2, ESPN, ERCC1, EXOC1, HAX1, B4GALT1, DDOST, GOLGA7, LAMC3, AMELX, COLGALT2, DLG4, KIF18B, CCL13, COL9A3, ACADS, GRXCR1, IDUA, ITGA8, FOXJ1, GSPT1, LAMB1,
DCLRE1C, CPE, CTSD, FBXO8, KMT2E, CFAP20, ATG2B, LAMA5, ATG4B, INSR, ATP11C, ARPC1B, DYNLT3, GNL3, KCNC3, HSPA4, CETN2, DCLRE1A, EMSY, EFHD1, CYBA, CCT2, KMT2C, GFM1, INTS13,
COL23A1, MALT1, CCNA1, INSC, CBX7, EIF3K, COL13A1, GPX3, CHRAC1, EMILIN1, BAZ1A, BAP1, HMGN5, DGAT1, KCNV2, CAMSAP1, CRB1, CHEK2, AKTIP, KCNJ2, APOC2, CECR2, ITGB1BP1, DKK1, CDK11A,
KIF24, CIB1, H1-2, CD2AP, KRT8, GORASP1, ATG101, ATXN2L, ASIP, COL27A1, CNN3, ACHE, FGD6, CHD2, EIF2A, DZIP1L, ANO6, IQCB1, CCDC13, COL21A1, GAS7, FERMT2, LAMB2, CADPS, COL22A1,
DNER, SACK1D, ARL6IP1, DACT1, F2R, EZR, INPPL1, H2BC12, ABCA7, DPP6, CRTAP, ATP8B3, DYSF, CCR7, CPSF6, CORO1A, ERBIN, ITGAV, BLZF1, BNIP3L, CENPP, ARPC3, ARHGAP21, HEPACAM2, GRHPR,
DMP1, KCNG3, CATSPER1, DPY30, KCNS2, KRT14, EZH2, AFG3L2, CDA, ELP2, HDAC7, HEY1, GPRIN1, KLHL22, APOA5, CAPZA1, IQUB, ITGA4, CTNNB1, ASF1B, APOA1, BRCA2, IL1RAP, HDAC5, GEMIN6,
CLPP, DYNLRB2, CALY, CRTC3, KLHL42, DR1, BRD9, CEP162, ATP6V0A4, HES5, HELB, GFY, ATP6V1E1, MAL, GPSM2, ANGPT1, DIAPH1, GAK, ABI3BP, KLHL9, KRT76, FABP9, GRIN1, IQSEC1, DYNLT1,
DDX11, LSG1, BLCAP, LHFPL5, CDKN2A, IQSEC3, BAD, ASZ1, COL4A6, ABCA5, KCNA1, ATRX, ARL3, HAUS7, DNM1, ARRB1, ACTN2, CCL2, GAA, HPS5, ATG5, PLPPR4, LEF1, IRAG2, CALR,
DIS3L2, CATIP, FBN1, LZTS2, BBS5, ATP6V0A1, ANTXR1, ATP6V0E2, KIF19, EFEMP1, GULP1, HMGCR, CDH1, CDH4, ATP2C1, LIPG, LIMD1, CIAO2B, CDC26, ACP2, ATP2A1, KDR, KCTD19, CDH17, ITGB3,
KRT19, ARHGEF28, CDC20, FADD, FLCN, CDH7, LMX1B, GLRB, LRRTM4, KCNC4, ABRAXAS1, ACTR6, KATNAL1, DPPA3, CHCHD1, FMNL3, CSF3, CHEK1, H1-0, GNAO1, CSGALNACT1, ESR1, LNPEP, KAZALD1, PHETA2,
BAZ2A, GJA8, CAMK2G, ADAM8, FLNB, HACL1, ATP7A, CDK11B, CAV2, H2BC5, ANKFY1, CIT, KLHL41, CACNB2, CHD9, GTPBP4, DHX9, WHRN, DNAJC6, GNL3L, LAMA4, COL4A4, KMT2B, ATP6V0A2, H2BW1,
CERT1, CARMIL1, BHLHE22, DOCK2, LZTFL1, ARG1, CACNA1F, BOLL, CEP250, ACADL, CEP43, CD3G, ALAS1, CHMP4C, EHD4, HIRA, DNMT1, CMA1, COL9A1, CLP1, C6orf15, DYNC1H1, ACTN1, BUB1B, DENR,
COL18A1, FARP2, DEPTOR, IFT27, CLVS2, DAAM2, KLHL1, KCNG4, BIN1, ITPA, CHRNB1, FIGNL1, ITGB4, COL1A2, CLIC4, MAP9, BSG, RTL10, BAHD1, ACTR2, KAT7, FBN2, FANCG, LUC7L3, MAP1S,
KAT5, CCND1, ANP32E, FOXA3, EMP3, DISC1, KIFC3, BET1, CFAP74, AURKB, RFLNB, CD2BP2, HDAC9, HACE1, INPP5K, COL25A1, ARHGEF26, LMAN1, CCM2, IRF4, MADCAM1, ALOX5AP, LPIN1, DNAJC13, DNM1L,
CENPC, CHAT, KIDINS220, FSD1, CAND2, AHI1, KNSTRN, DAB2, BAK1, AKAP4, EPB41L4B, ARHGEF7, DAAM1, ILK, SPMIP6, CENPL, INO80, CNTLN, ETS1, CAPN10, HMGN1, MAP1LC3B2, KIF2A, FBXO7, FMNL2,
CYP1B1, DCN, MAPK12, CUTC, MARF1, KDM4C, HAP1, EML4, CAPZB, ERCC4, GDAP1, EPRS1, CD24, CENPA, BABAM1, FKBP6, FSCN1, COL14A1, ICAM3, EMP2, CENPK, CNTNAP1, ATXN10, ADORA1, ISG20L2,
HSD17B12, KIZ, ACTG1, COL8A2, BCAP31, DMAP1, HAUS4, DSPP, ATP10A, CETP, BIK, HTT, AARS2, ESCO1, CLOCK, DLG1, BGN, BRD2, EXOC5, CENPQ, BAG6, ATG4A, ELK4, AP2M1, ATP6V0D1,
DNAAF3, CDH15, CADPS2, KLHL13, KRT16, KNTC1, CTNNA1, LINGO1, ANAPC16, HRAS, ITGA2, CAP2, CDH3, COL6A3, CCN1, H1-8, IFT43, AKAP9, DCC, GNL2, KRT5, ASH2L, HCK, KCNA3, LRWD1,
HFE, FGA, FXYD5, CFAP126, CHD7, CDK5RAP2, CARD10, CLUH, GNMT, LRP6, CLTC, CAPG, GORASP2, FEN1, APOA2, EDN1, ACOT8, DCLRE1B, IFT88, ATXN3L, HOPX, FLNA, LFNG, IKZF1, GALNT11,
AGFG1, ANK3, KDM6A, CASQ1, DPYS, CHD5, CCL5, EZH1, KDM4B, HSP90AB1, CHP1, MAP1B, ATP6V1H, CAMSAP2, ATG7, ACAA2, FANCC, GCA, CACNA1S, BNIP1, DNAH9, HIPK2, ADAM15, FOXC2, EPB41L5,
HSPD1, CHD3, EIF3M, CLSTN3, ACAD9, KCNA5, KIF4B, IFT81, FMN1, ARL6, CUL7, EPB41L3, GRIN3A, B9D1, GOLGA5, LCN2, LAMB3, CCNB2, GATA3, HMGA1, FITM1, KLHL20, ITGB7, ANAPC5, C1QTNF6,
ANAPC11, MAP3K19, KLHL17, MAD2L2, BUB3, COL10A1, ARFGAP1, CFLAR, DOP1B, FGF2, IFT38, HAUS5, DDB2, ARPP19, KIF11, CORO1C, CCDC40, CFAP221, ATG4C, DAPK3, KCNV1, CDC25A, ARHGEF18, GPS2, FAT4,
KIF3C, HOOK3, LYST, FURIN, KIT, CDH5, COLGALT1, CACNG2, ARID5B, ACSL3, GABARAPL1, LIMK1, DST, FAM161A, ARID1B, HAO2, ADAM2, ABCA1, APC, EHD3, PATJ, GPER1, FANCD2, DLG3, B4GALT7,
GJA4, CTHRC1, IQGAP3, FYN, CHCHD6, ATPAF1, ING5, AP1S3, ARHGAP26, C15orf62, EP300, GADD45A, H2AX, EID2, KIFAP3, LRRTM1, KIF22, CLGN, CTSK, BCL2, CHMP4B, CD47, LONP1, BAIAP2, GRIK2,
CFAP46, DYNC2LI1, DNAJA3, ANO4, IQSEC2, CD3E, ARFGEF1, FKBP1A, CHD1L, KCTD8, GNAI3, ARF1, APLP1, DFFB, CEP131, GOLM1, DES, L3MBTL4, DCTN6, ALDOB, ATP6V1G3, ARHGEF17, CDH13, JADE1, AXIN2,
GABPB1, HAT1, ANK2, COQ7, ECT2, BAIAP2L1, BRCA1, GAS6, DSCAML1, GAPDH, ITGAD, CDK5, H1-1, GOLGA4, EP400, CD44, CRISPLD2, ASH1L, ALOX15, CDC23, KLHL21, ADAMTS4, LURAP1, IL1RAPL1, DCX,
CDCA3, HOOK2, DOK7, CTH, MAP3K1, EYA4, HSPA2, LRRC4, CCNO, FBXL7, ANK1, EMG1, BIN3, MAF1, KCTD16, BCL6, ING3, COL6A2, ERO1B, FCHO1, MAPK11, ICAM1, ATG12, MAP6D1, GLUL,
CIAO2A, DSN1, CHCHD3, BLOC1S3, ANO7, COX18, CSF1R, HMGXB4, HDAC8, CASP7, GTPBP8, CAV3, AMIGO1, CHRNA2, H1-5, ATF7IP, CHAF1A, HPS4, DMTN, CD2, DNM2, CEP70, CNTNAP2, ITGAE, KIF5B,
EIF3A, CLDN17, FOXC1, KIF14, AHCTF1, CST3, ATP10B, CEP41, DCTN2, FMOD, HIF1A, COL4A5, LRRCC1, HORMAD1, HLA-DMB, E4F1, CHAF1B, KCTD5, C2CD3, FOXF1, HLA-DRB1, CPSF7, DHRS4, NOCT, CTCF,
COX15, CASK, ELP3, ATXN7, ETV5, GEM, AKT2, FANCA, ABCD3, ADAMTS14, AATF, HGF, CENPE, HAUS1, IL7R, LAMTOR1, ACIN1, KDM2A, HDAC4, ITGA3, BBS9, ATP6V0E1, DSG1, DCTN1, KCNIP2,
ASIC1, EIF2AK3, CSNK1A1, EFNA1, LATS2, KPNA1, CLTCL1, KCTD9, CCNF, CHRNB2, AXL, ACTR8, CENPV, EFL1, C1GALT1C1, KANK1, CEP83, FN1, EPB42, CNEP1R1, ATG16L2, HLCS, CRIPT, ACTC1, KCNC2,
AMFR, DENND4C, CADM3, GFI1B, HDAC11, AKR1C1, CCNG2, BCL3, ANP32B, FUNDC1, KCTD20, KPTN, KIF13A, CLDN3, ARHGEF2, KCTD11, EEA1, CEP126, LRSAM1, BMP10, COL4A1, LNPK, JUN, EVL, EBNA1BP2,
AHNAK, CLIC5, LEO1, HLTF, COPE, GCFC2, HEXB, KDM5A, MAP1LC3C, GOPC, LRRTM2, GTF3C4, CAPN6, CBX6, CCKAR, ACTR1A, CDK4, ACBD5, CDC25C, CDK1, INTU, DRD1, KCTD21, H2BC15, ARHGDIB,
F2RL1, BRD4, H2BC21, BBS4, AGRN, FTL, CTSG, KMT2A, COL16A1, BLOC1S4, CLDN20, CD9, HES1, DROSHA, INA, PHETA1, CBX2, BRPF1, ERBB4, EIF3F, CSPG5, IARS2, KAT6A, LMOD2, COL9A2,
CCDC88A, ATP6V1B2, IQGAP2, CNTN2, HAUS2, ATP5F1B, EIF3D, CCL3, LGALS3, H2BC1, ASF1A, ACTR3C, FITM2, HP1BP3, ISCA2, ATXN2, CHD6, HAUS6, MRPL58, ADAM10, ISCU, ARF6, CAPZA2, LIG4, AGO1,
CDC42EP4, COX19, GABPA, ATG4D, EPHB1, CIRBP, CDH12, GCHFR, BBIP1, GPHN, CHRNA1, FOXA2, DBNL, CEP20, MAP7D3, DYM, GRIK5, BET1L, COL6A5, BAG4, HGSNAT, CCDC8, CIAO1, NAXE, CPA4,
BABAM2, CEP78, CD40, ARID1A, KIRREL1, GJB2, LGI1, AKT3, BAZ1B, CAMK4, CD74, ANAPC7, IL6, DACH1, ARL2, COMP, ACACB, KDM2B, ABLIM2, BMX, AGT, LMLN, IRAK1, APOD, CEP135,
COLEC12, DNA2, BDNF, C2CD4B, CNN2, AAAS, CCNB1, ATL3, EQTN, CHMP1B, CNTROB, CHD8, CLDN23, HEG1, KRT71, KRT74, LRP4, ING1, CHMP2A, KCTD14, GEMIN2, F11R, BCAN, DHCR24, G3BP1,
BICD1, HMGN3, DPYSL3, ALDOA, FZD7, CREBBP, IHH, DCTPP1, AMOT, DCSTAMP, INPP5E, CXXC1, DARS1, AQP4, FGB, KCNAB2, DSG3, CDC42EP5, EXOC6, COL28A1, KCNC1, CDK16, FRMPD2, LAMC1, KCND2,
ANGPTL4, BBS7, CCK, ITGA6, CAMK2D, EPS8, FOXP3, CCAR2, KCTD10, LATS1, CHAMP1, BORA, CTTN, FMNL1, ADAM17, ARHGEF5, IGSF9, GPM6A, ALKBH7, ASPM, AGO3, AP1M1, BLM, HIP1, ERCC2,
MT-CO3, CADM2, DNMT3B, TWNK, GEMIN7, LPAR3, CHMP1A, ARPC5L, AK7, ACACA, CDH2, KLK4, CDC6, LONP2, BRD3, GBF1, BRIX1, COL19A1, IFT57, ERCC6L, CDH18, ICAM4, CLU, FGD1, EHMT1,
ALAD, GJB1, BRCC3, CLSPN, LSM14A, ACTA1, KAT6B, L3MBTL1, ADRB2, ESRRA, FGF7, GEMIN8, ATP6V1B1, CABIN1, AGO4, ADM, GHSR, LST1, CTRB2, WASHC4, CEP57, E2F5, MAP3K12, CAMSAP3, DDR2,
HMGA2, CTSV, AHNAK2, GEMIN4, BCL2L11, ABCG1, LCP1, CIAPIN1, BCORL1, HDAC6, KIRREL3, JAM3, ABCA12, AKIP1, CBR4, KLF5, CACNA1A, BMS1, ATL2, JADE3, ATP8B1, ATAT1, ADCYAP1, BRIP1, BIRC2,
EGFLAM, AIFM1, HDAC3, FNBP1L, BBS10, ELMO1, MAP10, C1QTNF1, DIAPH2, KCNG2, CCDC78, CYP26B1, HSP90AA1, APOB, CAP1, FBH1, CASP6, CBX4, GABARAP, EIF3CL, ICMT, HSP90B1, EOMES, FXN, BBS12,
GJA5, ACVR1C, BIRC8, CLN8, GFOD2, EMC6, ATP9A, EGFL6, CAPN3, CDCA5, ADAMTS5, EPB41, KLF1, AJUBA, CTCFL, CRISP1, ATP6V1C2, KIF25, BRDT, ITGA2B, CLDN12, LPXN, KDM7A, CNP, COPG1,
KIF3B, GCH1, M1AP, CORO1B, COA3, BMP1, CCT6B, GTF2H5, ANAPC13, HIKESHI, ATF2, CEP164, CAMP, DFFA, KIF5C, LPCAT2, CEP72, CELF4, BANF1, DSCAM, FA2H, IFT25, EPB41L1, ANXA6, HELLS,
FSCN2, CEP120, CUL9, COL24A1, DHPS, DAZL, ARHGAP5, ARAP3, ATL1, AP1S1, FMN2, DDX39B, LMNA, HPN, H2BC13, KAT8, MAP7D1, ASPSCR1, CASQ2, CTC1, CYS1, ETF1, ALS2CL, ADAMTSL4, KLK2,
HMGB2, CNGB1, GAP43, KRT17, CTSB, TERB1, LDB1, DYNC1LI1, HLA-DRA, H1-3, LIX1L, GYPA, IZUMO1R, CLNS1A, LIMCH1, DCTN3, GJD3, CLIP3, ASAP1, KCNH7, ATP6V1G2, FEZF2, GEMIN5, HNRNPC, KDM8,
DVL1, HEBP2, GPR143, BRMS1, H3-4, ITGA10, ANKRD1, HCFC1, IFT22, H2BW2, MAP1LC3A, CALCR, CDC45, KCNA10, KLK8, ARL1, EML1, LOXL2, LTBP4, DACT2, KCTD2, MAP7D2, COG4, MAD2L1, CDC42EP2,
ARL13B, KRT13, FERMT3, CSRP3, DNM3, ACD, CCL24, AASS, ALMS1, EPHA4, KIF20A, ACTL6A, GOLGB1, LNX2, GGCT, DPP10, CFAP263, GJA1, BCAR1, CDC42EP3, ANKLE2, ARHGAP10, PCLAF, CHD4, COL4A2,
ARSB, DNAAF1, HK2, HIPK4, IBA57, CENPT, ARHGAP6, ITGA11, ISCA1, GRHL2, ARFIP2, FGD4, AR, KLK7, AMN, GPR158, EIF3C, FKBP4, ARAP1, IZUMO1, CELSR2, CHRNA3, ACTN3, CTNND1, ABL1,
CDC73, DCLK1, DDB1, GSPT2, MAP1LC3B, KAT14, CEP63, AURKA, KCNIP4, CARM1, COL5A1, GOSR2, CENPH, GHRL, GRIP1, LIN7C, KDM5C, CRP, DAG1, BOD1L2, LIMS2, ADAMTS3, CREB1, LAMC2, CENPW,
GATA1, CISD2, MAP7, DNAAF11, AXIN1, CDH24, CYCS, HAUS8, KEL, CCNA2, EMP1, BSCL2, CSK, DPF3, CYBB, KIF18A, HBE1, KCNA2, CLINT1, ITGA1, HSPG2, AURKC, COX11, BRWD3, BFSP2,
KIF17, ELP1, LOXL1, L3MBTL3, KCNN4, LAMA3, HAS3, CDC42EP1, BICD2, CHCHD5, BANP, H2BC14, ING4, CTBP1, CFL2, BECN1, HMGB3, ACTL6B, CENPN, CHRNB3, ERO1A

Gene list: cellular component organization or biogenesis
A process that results in the biosynthesis of constituent macromolecules, assembly, arrangement of constituent parts, or disassembly of a cellular component. (Gene Ontology, GO_0071840)
Link: http://amigo.geneontology.org/amigo/term/GO:0071840
